spine apparatus
Rattus norvegicus, Gene Ontology annotations

A specialization of the endomembrane system found in some classes of dendritic spines consisting of two or more closely apposed lamellae with interspersed electron dense material. The endomembrane component is continuous with the smooth endoplasmic reticulum.

Identifier: GO:0097444
Parent terms: is a membrane-bounded organelle; part of endomembrane system; part of dendritic spine
Child terms with annotated genes: spine apparatus membrane (2)
Aspect: cellular component
Evidence codes: IBA biological aspect of ancestor; IDA direct assay; ISO sequence orthology

Genes annotated directly (7):
- Aplp2 (amyloid beta precursor like protein 2): is active in, ISO
- Fmr1 (fragile X messenger ribonucleoprotein 1): located in, IDA PMID:9030614
- Oprd1 (opioid receptor, delta 1): is active in, IDA (part of striatum) PMID:11312309
- Oprm1 (opioid receptor, mu 1): is active in, IDA (part of striatum) PMID:11312309
- Ppfia1 (PPFI scaffold protein A1): is active in, IDA (part of Schaffer collateral - CA1 synapse) PMID:17419996; IDA (part of hippocampal formation) PMID:17419996
- Ppp1r9b (protein phosphatase 1, regulatory subunit 9B): is active in, IDA (part of glutamatergic synapse; part of hypothalamus) PMID:9275233; IDA (part of glutamatergic synapse; part of hippocampal formation) PMID:9275233
- Synpo (synaptopodin): is active in, IDA (part of glutamatergic synapse; part of hippocampal formation) PMID:10701442; IBA

Further genes annotated to more specific terms (2):
Chrna7, Clstn1
